JSRP1 (Homo sapiens): relations recorded in curated interaction databases

JSRP1 interacts with AHNAK (IntAct/BioGRID) [PMID 26186194, 28514442]; AHNAK2 (IntAct/BioGRID) [PMID 26186194, 28514442]; CDS2 (IntAct/BioGRID) [PMID 32296183]; DDX39A (BioGRID) [PMID 32393512]; GHITM (IntAct/BioGRID) [PMID 32296183]; GNAO1 (IntAct/BioGRID) [PMID 26186194, 28514442, 33961781]; H2BC9 (IntAct/BioGRID) [PMID 30021884]; LAT (IntAct/BioGRID) [PMID 32296183]; MS4A13 (IntAct/BioGRID) [PMID 32296183]; PRKCA (BioGRID) [PMID 26186194]; RRAS (IntAct/BioGRID) [PMID 26186194, 28514442]; SIAH1 (IntAct/BioGRID) [PMID 26186194, 28514442, 33961781]; SLC30A8 (IntAct/BioGRID) [PMID 32296183]; STX8 (IntAct/BioGRID) [PMID 32296183]; TERF1 (IntAct/BioGRID) [PMID 21044950]; TMBIM6 (IntAct/BioGRID) [PMID 32296183]; TRIM25 (BioGRID) [PMID 29117863]; UBQLN1 (IntAct/BioGRID) [PMID 32296183]; YES1 (BioGRID) [PMID 26186194].